GO term: angiotensin-activated signaling pathway
Species: Xenopus tropicalis
Database: Gene Ontology annotations
Description: A G protein-coupled receptor signaling pathway initiated by angiotensin II binding to its receptor on the surface of a target cell, and ending with the regulation of a downstream cellular process, e.g. transcription.
Identifier: GO:0038166
Synonyms: angiotensin II-mediated signaling pathway; angiotensin receptor signaling pathway
Parent terms: is a G protein-coupled receptor signaling pathway; part of cellular response to angiotensin
Aspect: biological process
Evidence codes: IBA biological aspect of ancestor; IEA electronic annotation

Genes annotated directly (2):
- agt (angiotensinogen): involved in, IBA
- agtrap (angiotensin 2 receptor associated protein): acts upstream of or within, IEA
